# regulation of oviposition (GO:0046662)

Organism: Caenorhabditis elegans
Source: WormEnrichr library Coexpression Predicted GO Biological Process 2018
Set type: genes predicted for the term from their co-expression with genes already linked to it

Genes (200):
tmc-1 unc-104 unc-43 cab-1 trp-2 pdfr-1 snt-4 tbc-16 dop-1 trk-1 kin-1 svh-5 marc-5 sta-1 cal-4 sng-1 spc-1 unc-79 unc-18 B0198.3 madd-4 unc-73 glr-5 lgc-46 zoo-1
mgl-2 cha-1 lad-2 avr-14 rgs-1 sem-4 ubc-17 daf-3 zfh-2 olrn-1 unc-7 ida-1 ncx-4 jph-1 cfi-1 unc-14 dop-2 egl-8 unc-86 klc-2 gcy-8 ccb-1 gar-1 cdka-1 pkc-1
qui-1 gbb-1 egl-30 unc-58 npr-18 lgc-56 gnrr-4 dyn-1 ckr-2 tbc-8 daf-5 zfp-1 unc-77 ptl-1 tpa-1 lin-59 hlh-30 unc-41 sad-1 dop-6 kin-29 tom-1 egl-19 slo-2 flp-9
acy-2 stn-1 aex-3 jac-1 egl-10 sol-1 gpa-3 ser-3 unc-9 ceh-24 snt-1 mapk-15 glr-1 pde-4 dyc-1 twk-17 syd-1 mec-1 egl-2 sma-9 gbb-2 tag-180 cdk-14 ptp-3 unc-49
aex-6 gpcp-1 glr-3 unc-53 apa-2 rab-3 pag-3 snn-1 ldb-1 unc-25 unc-17 unc-16 lin-14 unc-36 flp-1 plx-2 lron-14 dgk-1 tyra-3 feh-1 sbt-1 gar-3 npr-3 slo-1 rbf-1
unc-10 M03C11.1 ubc-21 rpm-1 dep-1 unc-64 aat-5 tax-6 scd-2 npr-16 twk-39 F54C9.7 unc-103 acr-19 mgl-3 nlp-14 unc-13 clip-1 F21D12.3 hif-1 acy-1 rga-6 cka-2 cho-1 pde-3
atgp-1 nca-2 lgc-58 unc-44 dop-5 snt-3 cmk-1 dop-3 sulp-1 amt-3 abts-3 cpna-5 bug-1 daf-19 unc-31 madd-2 exc-7 glc-3 kin-2 zag-1 pde-1 rimb-1 lgc-55 che-12 frm-3
kcc-2 grk-2 gpa-7 nlg-1 plc-1 F10E7.9 unc-80 daf-37 ckk-1 unc-2 unc-47 lgc-39 lin-2 unc-70 che-3 cls-3 jnk-1 camt-1 eat-4 twk-43 gar-2 syg-1 egl-21 trp-1 hda-4
